# IRE1alpha activates chaperones

Organism: Rattus norvegicus
Source: Reactome, Enrichment Map gene sets
Note: members projected from human orthologs

Genes (1):
- Ern1 (endoplasmic reticulum to nucleus signaling 1)

Identifier: 10185355
